muscular dystrophy
Mus musculus, Alliance of Genome Resources disease annotations

A myopathy is characterized by progressive skeletal muscle weakness degeneration.

Identifier: DOID:9884
Synonyms: muscular dystrophies; myodystrophica; myodystrophies; myodystrophy
Parent terms: is a myopathy
Child terms with annotated genes: congenital muscular dystrophy (32); oculopharyngodistal myopathy (3); autosomal recessive distal hereditary motor neuronopathy 7 (1); oculopharyngeal muscular dystrophy (2); distal myopathy (24); glycogen storage disease VII (2); Duchenne muscular dystrophy (43); limb-girdle muscular dystrophy (72); Emery-Dreifuss muscular dystrophy (25); facioscapulohumeral muscular dystrophy (11); myotonic disease (31); Becker muscular dystrophy (1)
Evidence codes: IEA electronic annotation; TAS traceable author statement

Associated genes (41):
- Tnf (tumor necrosis factor): marker via orthology, IEA based on TNF (Hsa)
- Sgcg (sarcoglycan, gamma (dystrophin-associated glycoprotein)): implicated via orthology, IEA based on Scgδ (Dme)
- Trim32 (tripartite motif-containing 32): implicated via orthology, IEA based on TRIM32 (Hsa)
- Trim3 (tripartite motif-containing 3): implicated via orthology, IEA based on tn (Dme)
- Snta1 (syntrophin, acidic 1): implicated via orthology, IEA based on Syn1 (Dme)
- Fktn (fukutin): marker via orthology, IEA based on FKTN (Hsa)
- Banf2 (BANF family member 2): implicated via orthology, IEA based on baf-1 (Cel)
- Dmd (dystrophin, muscular dystrophy): implicated via orthology, IEA based on Dmd (Rno), Dys (Dme), dmd (Dre)
- Lmnb2 (lamin B2): implicated via orthology, IEA based on LamC (Dme), lmn-1 (Cel)
- Sntb1 (syntrophin, basic 1): implicated via orthology, IEA based on Syn1 (Dme)
- Myh8 (myosin, heavy polypeptide 8, skeletal muscle, perinatal): marker via orthology, IEA based on MYH8 (Hsa)
- Sntb2 (syntrophin, basic 2): implicated via orthology, IEA based on Syn1 (Dme)
- Dysf (dysferlin): implicated via orthology, IEA based on DYSF (Hsa), dysf (Dre)
- Sgcb (sarcoglycan, beta (dystrophin-associated glycoprotein)): implicated via orthology, IEA based on SGCB (Hsa)
- Popdc3 (popeye domain containing 3): implicated via orthology, IEA based on popdc3 (Dre)
- Lmna (lamin A): implicated via orthology, IEA based on LamC (Dme), lmn-1 (Cel)
- Chkb (choline kinase beta): implicated via orthology, IEA based on CHKB (Hsa)
- Acta1 (actin alpha 1, skeletal muscle): implicated via orthology, IEA based on ACTA1 (Hsa)
- Lama2 (laminin, alpha 2): implicated via orthology, IEA based on LAMA2 (Hsa); IEA based on lam-3 (Cel), lama2 (Dre)
- Fkrp (fukutin related protein): implicated, TAS (Fkrp<tvrm53>) PMID:28859131 | implicated via orthology, IEA based on FKRP (Hsa), fkrp (Dre)
- Lama1 (laminin, alpha 1): implicated via orthology, IEA based on lam-3 (Cel)
- Pomt1 (protein-O-mannosyltransferase 1): implicated via orthology, IEA based on POMT1 (Hsa)
- Cav3 (caveolin 3): implicated via orthology, IEA based on CAV3 (Hsa); IEA based on cav3 (Dre)
- Lmnb1 (lamin B1): implicated via orthology, IEA based on LamC (Dme), lmn-1 (Cel)
- Pomgnt1 (protein O-linked mannose beta 1,2-N-acetylglucosaminyltransferase): implicated via orthology, IEA based on POMGNT1 (Hsa)
- Flad1 (flavin adenine dinucleotide synthetase 1): implicated via orthology, IEA based on FLAD1 (Hsa)
- Dag1 (dystroglycan 1): implicated via orthology, IEA based on Dg (Dme)
- Sgcd (sarcoglycan, delta (dystrophin-associated glycoprotein)): implicated via orthology, IEA based on SGCD (Hsa), Scgδ (Dme)
- Capn3 (calpain 3): implicated via orthology, IEA based on CAPN3 (Hsa)
- Sgcz (sarcoglycan zeta): implicated via orthology, IEA based on Scgδ (Dme)
- Myot (myotilin): implicated via orthology, IEA based on MYOT (Hsa)
- Trim63 (tripartite motif-containing 63): implicated via orthology, IEA based on Trim63 (Rno)
- Cavin4 (caveolae associated 4): implicated via orthology, IEA based on cavin4b (Dre)
- Col6a3 (collagen, type VI, alpha 3): implicated via orthology, IEA based on COL6A3 (Hsa)
- Banf1 (BAF nuclear assembly factor 1): implicated via orthology, IEA based on baf-1 (Cel)
- Pomt2 (protein-O-mannosyltransferase 2): implicated via orthology, IEA based on POMT2 (Hsa)
- Trim2 (tripartite motif-containing 2): implicated via orthology, IEA based on tn (Dme)
- Plin4 (perilipin 4): implicated via orthology, IEA based on PLIN4 (Hsa)
- Sgca (sarcoglycan, alpha (dystrophin-associated glycoprotein)): implicated via orthology, IEA based on SGCA (Hsa)
- Utrn (utrophin): implicated via orthology, IEA based on Dys (Dme)
- Syne1 (spectrin repeat containing, nuclear envelope 1): implicated via orthology, IEA based on SYNE1 (Hsa)

Further genes annotated to more specific terms (163):
Gmppb, Ctss, Slc6a5, Celf6, Capn11, Col6a2, Pfkm, Dnajb1, Flnc, Gne, Large1, Myog, Gipc1, Mbnl3, Fat1, Celf4, Dnajb2, Hook2, Cnbp, Gosr2, Anxa11, Myf5, Matr3, Tnpo3, Msi2,
Msto1, Selenon, Hook3, Hif1a, Rilpl1, Hnrnpa3, Drp2, Plec, Des, Zmpste24, Myh4, Eml2, Eml5, Ctnnal1, Mtap, Gsr, Six4, Hnrnpa2b1, Myh13, Fer1l4, Fer1l5, Mbnl2, Eml3, Pabpn1l, Tcap,
Myh1, Myod1, Dnajb3, Hmgn2, Lemd3, Lemd1, Pitx2, Hnrnpab, Timp2, Psmc5, Nos1, Dpm3, Duxf4, Lemd2, Sntg1, Trip4, Tmem43, Myh7b, Cacna1d, Capn12, Slc25a4, Hnrnpdl, Egf, Fer1l6, Dnajb4,
Hnrnpa1, Hmgcr, Trappc11, Mbnl1, Vwa1, Six5, Bet1, B3galnt2, Dtnb, Celf3, Scn4a, Sntg2, Dnajb5, Myh6, Inpp5k, Dnajb7, Dmpk, Rbfox2, Dync1h1, Col4a1, Flna, Myh2, Msi1, Ldb3, Crppa,
Myof, Lims2, Flnb, Dnajb8, Myf6, Ano5, Col6a1, Emd, Fhl1, Duxf3, Zcchc13, Snupn, Pla2g6, Popdc1, Sqstm1, Syne2, Smchd1, Stub1, Col12a1, Frg1, Itga7, Cacna1c, Poglut1, Myh15, Kcnma1,
Lrif1, Dnajb6, Clcn1, Rxylt1, Eml4, Myh7, Vdr, Celf5, Capn2, Slc25a5, Slc25a31, B4gat1, Celf1, Vcp, Capn1, Capn9, Tor1aip1, Asah1, Eml1, Pomgnt2, Hook1, Cacna1s, Dnajb13, Otof, Kcnu1,
Dok7, Dtna, Dnmt3b, Myh3, Pomk, Lrp12, Capn8, Cacna1f, Capn13, Pabpn1, Ttn, Nos1ap, Jag2
